CTCF FIBROBLASTOFTHEAORTICADVENTITIA HG19
Homo sapiens, ChEA3, ENCODE ChIP-seq library

Content: genes bound by the factor in one ENCODE ChIP-seq experiment

Putative targets (2108):
PPOX, GOSR1, TAMM41, LAMA2, HEBP2, NOL7, ATP5ME, CMTM4, SLC25A51, CCDC59, NUCB1, SETD1A, TBPL2, TMEM184C, UBOX5, ERCC6L2-AS1, PCCB, SERPINI1, PHF7, GRIN3B, KCTD12, FXN, U2SURP, OSBPL6, PCDHGA12,
POLR2J3, INTS1, POMT2, LIMK2, TRAM1, ALG6, RALGAPA1, N4BP2, NFKBIL1, NOXA1, TP53I11, CFAP251, IARS1, TMTC4, RPL36AL, PRELP, EPS8, COG6, CELF1, CLUL1, TSC22D3, UBXN8, SPATA13, TMEM120A, RPL7A,
CD55, SLC25A44, ZNF503, C1RL, SUGT1P3, COL14A1, ERICH6, CDC123, PSME3, ALG5, TYSND1, TAB1, ATG16L2, RARS1, VWA1, NDUFS7, NDUFB7, TOX4, PIGO, SPECC1L, SIDT1, MAPK8IP3, ACBD5, TCTN3, POLM,
F2R, RUFY4, CITED2, RAB2B, BBS5, SLC9A8, MED25, FOXA3, BTC, ARVCF, KRI1, RNF216P1, RSBN1L, MAP6D1, EP400, TOMM22, SLC25A5-AS1, DGKD, CHAC2, MIR2277, PRICKLE3, ACCS, PIH1D2, COL6A2, GALNT14,
FAM133B, ZNF362, VPS13A, UNC5B, ZNF221, PHKG1, FBXO9, MND1, HYKK, FBXL13, DPP9, FUZ, EMP2, IMPDH2, FXYD7, STAG2, RAB5B, MYB, TOM1, COMMD8, MRPL58, SEC22C, MIR3188, FRG1, DENR,
RMDN1, DDX52, TIMCC, NEGR1, ZEB2, TLR6, SLK, BCAR3, SGPP1, PLEKHA8P1, PREP, BOLL, GLIS3, NEDD4, UTP6, TRIM47, ZNF219, TMEM134, KIZ, RBPJL, SNX2, VPS13C, CPNE2, CDH11, SDHD,
GSTM4, HOMER3, FIBIN, TAF13, RAB11A, CLDN6, DPEP3, WDR41, SLC25A4, PSMD6, KIF9-AS1, NAA20, ERBB3, BBS10, TMEM221, PIKFYVE, ANKRD2, FEN1, LMO1, NOCT, HIC1, ECHDC2, ZNF417, PTK2, SLC44A3,
TRAF6, PAK6, ABR, MBLAC1, ZNF568, ZKSCAN7, ZBTB47, SRSF3, CSPP1, CASP2, YTHDF2, TBC1D25, LAMA3, PDGFRB, NLE1, CDC73, ITGA10, UQCRC1, NRIP2, ZNF256, CPNE3, NFU1, GSPT1, RPL26L1, MRPL52,
ACBD6, RUFY2, UBE2O, TIGD4, GRAMD1C, NMT2, NUDT16L1, SEMA3E, RNF123, ADPRS, PEMT, BAHD1, STARD3, DCUN1D4, TDRKH, ZNF691, ZNF502, CHRNA7, PCDHGA6, FGF7, TMEM18, SYS1-DBNDD2, UBAC1, SLC6A17, PRPF6,
TTC13, PLCB3, TRAPPC11, CXCL2, PCP4, TLCD1, MAT2B, TM2D3, TLR10, BTBD17, UNC79, LENG1, TGOLN2, ZNF594, BTBD18, KRIT1, ERMP1, ALG13, PUS7L, DHRS13, ANO6, OAZ1, MDFIC, TMBIM4, RP9P,
CCDC144NL, TIMM8B, NADK2, KITLG, LSM11, DIAPH2, COL8A2, MLLT11, ZNF554, ANGPT2, ABCE1, PRPSAP1, BBS12, MCM3, EID2, SCAMP1, NCAPG2, OTUD3, MAP3K6, UTP20, KIAA1328, TEX261, SLC7A11, FGFR1, SRP14,
ZNF611, DOC2GP, ABHD5, MIR155HG, CALCRL, RBM19, TMEM106A, NDRG1, MESTIT1, REEP5, GSTP1, TFPI2, IFI6, OXTR, QSER1, PPP1CB, SFI1, SLC16A1, MED23, HTR7, UTP25, PLEKHJ1, HADHB, GABPB2, ABCA2,
GSTA4, VPS8, ALAD, RIPOR1, HMOX1, USF3, COPG2, TMEM35B, CEBPB, GGACT, TNFRSF11A, VRK2, SCAP, MIR23A, ZNF674, HLCS, KAT5, CD82, EXOSC1, CT45A1, MSANTD4, RNF224, FBLN1, SLC4A8, SLC37A3,
PXYLP1, MIR3939, ITGA2, FBXL9P, POLR2H, SPARC, QDPR, GMPR, GNB1L, YARS2, WNK1, TPST1, GPKOW, IGFBP5, CA13, ANKRD39, PTPRM, MTFP1, AHCYL1, PPP1R12A, PSMD8, PCGF5, HYOU1, NUDT21, SRSF9,
IQGAP2, UBFD1, PTP4A1, PRR14, LRRC8C-DT, PRKCQ, ZFP62, FIBP, GPR37, PDLIM7, FRA10AC1, NCKAP1, EXD3, RHOJ, MED17, POLR1H, ACER2, AGAP2-AS1, MORN4, NIP7, MIR4729, NUDT17, MECR, INPP5E, ERLIN2,
STYX, POLR3A, TEN1-CDK3, MIR152, DDX20, BATF2, PIGU, MRPL34, TRIB3, DNMT3A, GDPD2, RGPD8, MEAF6, RPL26, AKR7A2, THAP2, ALCAM, COIL, FLRT3, RPL23AP82, HIBCH, RAD21-AS1, SVIP, ZC4H2, TNS1,
RAB3IP, AGPS, PHACTR4, COG2, HDDC3, POLR2J4, ZNF354B, TBX1, CLOCK, FAM8A1, ASIC1, LATS2, ACSL1, HPD, HINT3, LSM4, ZC3H7A, CDC42SE1, ZNF815P, LRRC8C, ATAD1, SRSF4, SLC25A18, LCN10, PEG10,
SHOC2, DEF8, SPTY2D1, RPL36, ANKRD20A5P, STOML1, APBB1, ADSL, EXT2, ATP11C, ZFP36L1, FSD1L, DENND2C, IZUMO4, USPL1, CACNA1C, ALDH6A1, ARB2A, NSMCE4A, FAF2, RNASEH2A, CIZ1, DDX46, PCNX1, ZBTB39,
MED4, PPIF, MYBL1, GLUD2, PIP5K1C, MCL1, EEF1AKMT2, MMP19, HGF, OVCA2, SLIT3, CCDC142, BARX2, ACOT13, MAP4K4, DDX47, GLOD5, SCG2, TMBIM1, H4C4, GJC3, MRPL23, TENT5D, DENND6B, DCTN1,
SOS1, EID2B, TPGS2, ZBTB8A, TSC2, PMPCB, NUMB, RBM10, EIF5B, OCRL, VPS25, RNPC3, PRRC2C, CREBBP, PPARD, PHKB, ASB8, ABCD2, PRAME, MAN2A1, SCAF11, RSBN1, NHEJ1, SOCS2, SLC39A3,
POLR3GL, SLC27A2, CENPF, NDST3, HTR1E, STYK1, VPS13D, ZNF266, RADIL, ZNF433, SLC26A6, ZSCAN21, SLC31A2, IPO9, ZNF761, IRAK2, ZFYVE19, NDUFB9, CGB2, MTDH, CCDC63, TSNAXIP1, NDUFA6, PDGFRL, MAP3K5,
ARID5A, GGNBP1, ECE2, CLPP, PAK1, IGF1, MDM2, RGMB, CDS2, GSTZ1, PHTF2, RNF6, EMC9, CRBN, KLHL27, MCOLN2, PARP1, CISD3, OS9, SMYD3, RPL39L, MIR4322, TAFA2, PSMB7, TNFRSF14,
CAPN1, CGB1, ENTPD4, OSGEPL1, ETS2, PRKAG1, RPIA, GGT7, SARAF, NABP2, TSSK3, SOAT1, RAD51D, TRAPPC6B, GXYLT2, CPE, SLC60A2, COMMD2, EP300, RABGGTA, UBE2L6, WRAP73, PNO1, CCDC69, TESK2,
ALKBH5, ASNSD1, CCZ1, CASP7, IFT38, NSD3, MATK, TLE3, RRP1, WSCD2, SRSF10, SCAF8, ANKRD44, RHOC, JADE1, TTC22, ITGA1, MCFD2, CCDC88A, NDUFB11, CATSPERT, TADA2B, RBM47, MYH10, ADD2,
SLC66A1, NFASC, FBXW5, ZNF767P, CCDC83, UTP23, UBXN6, AADAT, HOOK2, ZNF268, SACK1D, LAMC3, ADAP1, SKIL, LRRC20, RAB3C, COG8, HSD17B12, CREG2, CNN3, RPS17, ULK3, ARHGAP22, TBX21, ROMO1,
PRDM1, PRDX5, ZNF77, ATP6V1D, KHK, PAIP2, TCHP, SYS1, ATP6V1G1, TBL2, UBAP1, SREK1IP1, RNF38, UBXN2B, SRGAP1, MTMR9, SH3GL1, GTF2I, MFSD11, P4HA3, FOXM1, SLC35B2, EPHA1, ZBTB3, MAPT,
SPC25, MIR449C, FAM50B, NOL9, SDHAP3, GNPDA2, EXOG, ZRANB2, DHRS7, IRF9, TPPP3, CAPZA2, U2AF1, KRT20, GRIK4, EML1, ZNHIT6, GOT2, ZNF512, MBTPS2, APBB2, MIEF1, ESR1, RIMS1, TTC7B,
GUCY2EP, HACL1, DYNLT2, GOLPH3, RBM48, SCARNA2, KCTD18, IFI35, ZNF746, GUSBP1, TM7SF3, ABCA17P, REXO2, FBXO7, ZNF786, MAPK1IP1L, KIF27, METTL5, CDK20, NHLRC1, FDPS, ARL2-SNX15, TEN1, XTBD1, GHITM,
SNORD111B, PPP1R14A, ATP6V0D1, SLC14A2, CPSF1, TMEM179B, YME1L1, GYG1, CDH6, MIR663A, ZNF707, ZNF280C, ATP6V0E2, POLH, SPEF2, PRECSIT, MYOF, BICRA, SPEF1, ZDHHC18, AAAS, MBD2, MON1B, ZNF565, MIR100HG,
CCND1, CLXN, ASAH1, NUP43, SLC13A5, CLDN1, LIX1, CAMK4, SV2B, ZCCHC9, MYH7B, CILK1, CRYBB2P1, RELT, SNTB1, GSAP, LRRK2, HBQ1, H1-1, ACYP2, PIGH, SYNE2, ALKBH3, PLXNB3, PFDN4,
ROM1, METAP1D, SPRYD4, ISOC1, CATSPERD, USP2, TWSG1, ROR1, KRR1, GAB1, MAST1, CAB39, ARPC3, TSPAN6, GPR156, RBM45, THOC2, MCM6, TOR2A, AZIN2, SLC16A14, TOR1AIP2, HCG25, TPCN1, HECTD2,
FAF1, TMED3, PSMC3IP, FITM2, SGCE, TGM2, IRAG1-AS1, PTPRU, VIRMA, LIN37, POLR2D, POLR2C, PPP1CA, LIN9, ZNF114, RSAD1, ZNF772, CMPK1, CDC27, NRTN, ULBP1, IL1RAP, SWAP70, PCSK5, ATXN7L1,
ECI1, TMEM44, SLC35A1, ADAM17, ART1, FDX1, NAAA, PRSS30P, ZDHHC5, STARD10, GEMIN4, ITGB3, ASB6, ZNF555, SEMA3G, NAPB, SRM, BAG1, WDR70, LOH12CR2, ZFYVE28, LRRC4C, KLHL35, AKR1B1, DOCK9,
ST6GALNAC2, SOX13, PIGF, GLTP, HMGN3, RIGI, RBBP6, CDC42BPG, DNMT3B, RNF144A, CIAO3, MKNK2, PDE4A, PRR16, CT62, ELL, NCOA3, IFT46, SSR3, KCTD10, GNAS, CALHM5, TRA2B, NRF1, TBC1D14,
CHD1L, PRCD, SEMA5B, INSYN2B, CEP135, PDGFD, C2CD3, BECN1, RSF1, TRPC4AP, BEND3, MMP10, HSD17B6, ULK2, ELOVL7, SLC39A10, SMG7, NOC3L, SH3RF1, CSTF3, GDE1, TMCO6, SNAR-G1, ZNF22, CFAP58,
TARS2, AAMP, ARMCX5-GPRASP2, EEA1, P4HA1, DECR1, CTPS1, AGFG1, MTERF1, EIF2B4, PYROXD1, COPS4, GPR37L1, CCDC7, AFMID, TRAK1, CLIP3, SLAIN2, VPS37D, FTSJ3, NBL1, NME1-NME2, EDN1, FBXO42, BRAT1,
CYP4V2, DTD1, DAGLA, DENND4B, CELF5, TMX4, MIPEP, CHEK2, ZNF607, CGRRF1, GLB1L3, GNPDA1, HSD17B11, MRPL12, RPP14, ZNF140, EXOSC6, PCDHB10, AKAP12, GDPD1, COBLL1, NUP62, F10, MAP3K20, METTL2A,
BNIP1, NRG2, CES3, STBD1, INTS3, GPRC5A, SLC5A10, GPCPD1, QRICH1, MTIF3, SLC19A2, SNORA17A, FAM225A, DUSP18, ASF1A, GUK1, RWDD4, RGS9, KCNT1, SYCE3, RFT1, MICAL1, MALL, APOBEC3F, RPLP0,
SAE1, MME, TADA1, AQP3, ACP2, ADCY1, RSPH3, CBLN2, EIF1B-AS1, SNAR-G2, RNF216, EPDR1, SEC62, PTGES3, NMUR1, CEP57L1, MB21D2, CYB561D1, PRICKLE2, ANKH, SEC24D, FGFBP2, RNF217-AS1, LRIF1, PIERCE2,
KLHDC2, ZNF490, SPOPL, YKT6, RUVBL2, PCDHA4, METAP1, FNTB, TTPAL, ZNF616, MIR130A, USP25, FHIP2A, MIR1247, MIR1915, HMGB3P1, EIF3G, MYCBP, NOTUM, NR4A3, FAM43A, ATOX1, TMEM255B, LACTB2, SEC14L1,
NAA40, PRKCG, FAM66B, B3GALT4, MTHFD1L, VPS18, GRIN2C, PDCD11, RND3, ZC3HAV1, PES1, KDM3B, MAML2, ZNF783, FXR1, EIF2D, ACKR3, CBS, DTWD2, CARD8-AS1, TMEM39A, AP2A2, CCNT1, RSPO2, MARCHF5,
MELTF-AS1, PCDHGB7, SRGAP3, DMAP1, GOLIM4, STK4, MYC, RIT1, PGM2, PDS5A, RRP8, LAMB2, TATDN1, SLC39A1, LRRC42, PCDHB7, WDR5B, HACE1, ANKRD53, RRS1, ZNF337, TMEM219, ANO3, ZNF525, GMFB,
HIF1AN, PINK1, PALM3, PKN3, CHMP6, WDR18, ZNF354A, SNHG20, SRP9, TGFBR2, TIMM8A, TIRAP, SMPD2, ARHGAP5, TBPL1, HCG11, DEXI, NCSTN, CD274, CCNYL1, NTHL1, SLC2A11, ATMIN, COCH, IL12A,
UBQLN4, TCEAL1, ABCA15P, SECISBP2L, MRFAP1L1, TTLL4, LRRC59, BLOC1S2, ARV1, ARPC1A, BOD1L1, NR2C1, ZNF765, HEATR5A, MRPL22, ARMC5, SGPL1, VCF1, ZFAND4, CASP10, MOB3B, UBE2Q2P1, SETD7, SPATA2L, TLCD5,
CD151, NBEA, AARS2, VPS72, CATSPERG, MYO5A, SPATS2, BAZ1B, DGAT1, NOB1, POLR1F, SELL, UNC13B, KIFBP, TRIM14, SLC22A17, TRIM3, CX3CL1, RFK, JADE2, OR2L13, LAMC1, GRM2, KDELR1, TSLIG3C,
GNAS-AS1, SNORD1C, TNNT3, TNFRSF10B, HIVEP2, DAPK3, TTC5, PCDHGB2, KIAA1191, LRRC8A, METTL2B, INCA1, MOXD1, GPRC5B, RNF214, SLC35B4, TSSK6, PANK2, DPP8, RFXAP, RERG, ABCD4, MZT2A, SLC37A2, HAAO,
RAPGEF6, ZCCHC8, UBE2D1, WRNIP1, GTPBP8, SNX19, BPGM, GATA6, PTP4A2, DRG2, MORF4L2, FGF20, RAB1A, IFI27L2, COQ10B, ATP6V1F, TOMM6, CDKN2B-AS1, CUL5, NEFL, TMEM184A, DYNLL1, GPSM2, THAP8, HS3ST1,
OGFOD1, RCAN2, BOLA3-DT, ZBTB45, MMAA, ZNF814, SLC6A15, ERMN, DOP1A, NMB, FAM124A, ANTXR1, MAPK14, PYGO2, PLA2G3, SKA3, ENDOD1, NUP205, FAM47E-STBD1, CDKN2A, PPIH, RUBCN, CATSPER4, YEATS4, PPAT,
FRS3, PIGC, MDP1, RUSC2, GPR160, DNM1, SPINK2, CERCAM, HS3ST3B1, STXBP3, TBC1D20, TLL2, TMED1, MZT2B, STAG1, NECAP2, KAT6B, ILF2, MCIDAS, RINT1, ADAM32, VAMP1, TMF1, SCO1, TRAPPC5,
GALNT4, IL6R, ELMOD1, SPATS2L, SLC50A1, BRD7, EML3, EEF1A2, INO80D, ARL4A, DAZAP2, FZD4, LRRN4CL, EAPP, FASTKD5, GMPS, CIB2, GAB2, ZC3H10, TNR, TADA3, GOLM1, ODAD1, ARMC10, REPS1,
AP4E1, PGD, RFESD, LYRM2, LDB1, B4GALNT1, MIR197, FRG1BP, MYCBPAP, ANKIB1, RNF7, PFDN5, MIEN1, DPY19L1, SNRNP40, C2CD4A, ARF6, TIMP2, TMT1B, SYNRG, RHOT1, ITPK1, UBE3D, PXDNL, CCDC6,
LINC00475, ODAD4, SLC25A15, NCOR1, RPL11, TXLNB, CPT1B, LPGAT1, CCNJ, APBA3, SH3GLB1, PPM1F, TAF1C, SLC35B1, ALPL, ATG4C, TNS3, CAMK2D, ATG16L1, NCBP2, MUS81, ATP10D, RPRM, TUBE1, NOM1,
PRIM1, LAMTOR1, ZNF485, CLU, RHOT2, NEURL3, NOP10, KCNJ11, ADAMTS1, SNRPE, SPG11, FXR2, ZSCAN12, FAM199X, TFIP11, FBXO34, STIP1, DRC2, ZNF425, EPM2A, GEM, DYNC2H1, PHF23, CENATAC, SGCZ,
PDLIM1, ADSS2, ROR2, DDX18, JMY, NDUFV1, IFT70B, EIF2AK3, USP4, QSOX1, ANKRD18DP, UBA6-DT, FAM3C, GFM1, GUCY1B1, ARHGAP40, GTF2F1, ACTA2, P4HTM, MAP4K5, PARP3, FYN, S100A4, CCR1, MIR22,
RPL3, GOLPH3L, ITGA6, POU2F1, POLR3E, PRDX3, SH3BGRL3, BOLA3, BIRC2, C1QBP, RAB24, RND1, USP15, TK1, SUFU, RPGR, PAFAH2, HM13, PPP1R9A, MNAT1, WIPF2, ELAPOR2, DIP2B, BCL2L13, NOL11,
ZNF25, PXK, TUBGCP5, CNOT10, ALG10, DOCK6, DEF6, EML5, MDC1, BACE1, FANCI, RAB14, CAV1, MRPL38, ALKBH2, SERTAD2, ZNF805, RCHY1, GREB1L, CNIH1, ITM2C, MARCHF7, COQ2, PPA2, FLNB,
MIR138-1, PBLD, DHX34, COX15, TALDO1, ZNF252P, LIN7B, MIS18BP1, DDOST, THAP6, ZSWIM8, FAM225B, SNHG12, PODNL1, ELOVL1, RPS20, SMTNL2, NCKIPSD, TGFBI, SETBP1, DLC1, NDUFB10, TMC7, ANKRD46, YTHDC2,
NDUFAF4, UBR3, CYRIB, ZBED11, RAPGEF3, AP4B1, ATN1, MRM1, TMTC2, SLC25A48, TWF1, GTPBP10, PRKAA1, RETREG2, NDUFB3, NSMAF, FCHO2, CACNG7, PCDHAC1, CAPN5, XPR1, BCL7C, ENOX1, PKNOX2, BRMS1,
CEP120, MAP2K1, PDSS2, TOMM7, ZNF621, PLPP3, ZC3H7B, GPRIN1, CCZ1B, BANK1, PSMB4, ARHGEF18, GPD1, PAICS, ADCYAP1, ZNF585A, FBXO4, DPH7, COQ10A, PIH1D1, NUS1, CCNG1, COXFA4L2, PEX5L, PTPN9,
LINC00482, SNAPIN, ZC3H6, TAF1B, KYAT1, C1QTNF1, TICAM1, SMARCC2, CLTB, ATP6V1G2, PHAX, PFKFB2, SPRYD7, PIR, HAUS6, STEAP1B, CPLANE2, UNC45A, HMSD, PXDC1, SLC25A38, RAB6A, STX16-NPEPL1, FGD6, CCBE1,
UBR2, DCLRE1B, GPATCH2, ARSK, ZC3H12D, COMTD1, TYW3, ODF2L, AQR, NFKBIA, KY, UBASH3B, LAPTM4A, SH3PXD2A, SNHG11, SIRT4, PIK3IP1, ZNF589, EFHD1, TMEM242, PLRG1, WARS2, BLM, ARSA, TMED8,
POP1, ABHD8, KIF21A, COL12A1, NLRX1, MED28, COL6A4P1, NCOA4, OGFRL1, HSD3B7, CYP2U1, NELFA, TDRD7, PTGER1, THYN1, FBXO46, COMMD6, ACBD7, EPRS1, AANAT, PPM1K, PELI2, MAU2, HACL2, FASN,
SLC37A4, TEF, RNLS, ZNF593, CDK17, ZCCHC4, ZNF843, PRKRA, ILK, KLHL29, IGF1R, PKP4, MMP14, TUBG1, MICAL3, PSMD11, WWOX, MOB1B, LMCD1, STEAP1, ZDHHC7, PCDHGA4, ARPC4-TTLL3, DNLZ, FARS2,
ANKRD52, MKNK1, TMEM272, GDF6, NPDC1, ARF4, GAS2, RNF39, PCDHGA2, ST3GAL5, PMP22, RASGRP1, TAF15, CXCL3, CREM, CREB3L4, HECW2, NIPSNAP2, ABCB7, ZDHHC1, F5, KIF26B, NAE1, IRAK4, EPB41L2,
SLC16A12, ZNF701, FNDC1, MELTF, RIDA, BDH2, SPOCK1, KCNF1, PGAM1, NBN, PRTFDC1, ZNF627, MTMR6, CRLF3, TRAPPC6A, CCDC163, HIBADH, SGSM3, NDUFA8, PPP2CB, CALR3, DMAC2, ANXA7, WDFY3-AS2, FBXO47,
FAM131C, SNORD104, KCTD19, RCC2, MRPS2, HEXB, TMEM128, PF4V1, MORN5, SLC38A11, PPP4R3B, DNAJC11, TDG, ESM1, AXIN1, EHD2, ZNF180, TMEM150A, CNNM4, CEBPA, KCNH1, SNHG7, AMFR, GALT, RPS6KA5,
GADD45G, NEK5, TBC1D9B, OMA1, PPP6C, PTPRK, CLCN3, RNF150, FLT3LG, HSPA2, SHMT2, MRPL39, STRA6, R3HCC1, NTRK2, MATN4, FBXO6, CCDC149, HEXIM2, TMCO1, RNF146, LRRC47, H2BC15, SRRT, ATAD2B,
TMEM51, DET1, UFL1, HTT-AS, CALB2, AOX1, TIPRL, NXPH3, ZDHHC6, ZNF600, RRP15, CTR9, PARM1, PCDHB5, MTMR9LP, CSK, PACSIN3, COPS8, CWF19L2, IFITM2, UBAC2-AS1, NDUFAB1, ANKRD31, GAPVD1, RFFL,
SLC16A9, ZNF346, PEX1, ARL8B, TPD52L1, SORL1, ZNF212, CSDE1, BAK1, ZNF620, SNX17, MED12L, PTPRE, MIR1322, RTN4R, RPL36A, LPIN1, PRPF18, KIF20B, TRMT10B, POFUT1, ITFG1, SPRED2, GCHFR, SNAPC5,
EMID1, TIPARP-AS1, MOB3A, CDC37L1, MN1, PRPF40B, FRMD4B, RGS20, HSPA14, DUSP11, MYSM1, ALDH5A1, NFE2, NCEH1, RNF141, RPS4X, CPEB3, XYLB, GATAD1, KRTCAP2, YDJC, CCDC90B, STAM2, MIR330, PPT1,
BCAS4, BIRC3, BACE2, SLC11A2, DBNDD1, CCPG1, THOC5, ABCC10, SGCD, LRRC71, HSPH1, LINC00240, VPS4A, PCDHGA5, API5, ZNF280A, RNF135, GREM2, IER3IP1, PSD3, LUC7L2, CAD, INPP5F, ZNF419, ZFC3H1,
KIFAP3, TMEM106C, UBL7, SPAST, PHLDA1, ADCK5, SLC25A37, COL21A1, FRMD6-AS1, STAU2, MAMLD1, GUSBP4, CADM1, RP9, LRRTM3, HSPA4L, ARF1, UBE2E1, SRRM3, PDZD9, HSBP1L1, FAM171B, PINX1, CHD9, SNPH,
HNRNPUL1, ZSWIM7, SNORD52, RBM34, SLC48A1, EHD1, ERCC6, TTLL1, SSBP4, DIRC3, DGAT2, MAPK1, EXD1, RPL27A, PTPN18, GPHA2, DAB2, RPL10A, BACH2, MED11, GDF15, SLC36A1, CDC14B, FBXL7, GSS,
TPH2, ATP6V0B, LMTK2, ACAT1, MIR1281, CD80, WLS, VTI1A, IGBP1, G6PC3, UBA6, JAK2, ISG20, EHD3, ALDH7A1, PXN, TLR1, ABHD3, ZBTB33, VPS36, TMEM135, TXNRD1, NSMCE1, HAUS7, TOMM20L,
PDS5B, PIN1, TSFM, MS4A15, INKA2, CLGN, RPL7L1, ZNF638, TUBB2A, CD200, HINT1, FADS1, NBPF10, DPYSL3, PRIMPOL, CPNE4, ATP6V1C1, ZNF197, LMBR1L, FRY, SGTA, C1S, ARL2, PCDHGC3, CD8A,
TMEM65, WFDC10A, SLC30A5, ABLIM3, INTS5, ACTL8, CRACR2A, SNRPD1, ENDOG, KCNIP4, ANKRD6, GRK4, ANKS6, RPS3A, MTFMT, SPECC1, NSG2, UGP2, EIF4EBP3, PCDHGA11, INPP4A, ATL3, ZNF697, TMPO, NOP14,
OXR1, RPP40, ZNF548, TMEM11, SLC19A1, NKIRAS1, GALNT16, FAM162A, EEF2K, LMNB1, DROSHA, PSMB5, HYCC2, PTGS2, VGLL2, MAN2C1, H3C2, ANKRD63, MIF4GD, TMEM175, TMEM185B, ODAD3, RERE, SPOCD1, LXN,
SMARCC1, SDC1, STAMBPL1, SPATA20, CARM1, HELQ, SULF2, GAA, HACD1, GYS1, CASP3, MB, AMN1, KMT2E, FKBP3, PDCL3, FAM161B, SUMF2, RPL38, FAM168A, SLC29A3, RPL36A-HNRNPH2, NRP2, SCARA5, TMOD4,
OPA1, AFF1, MYO18A, LINC00466, NSUN6, EI24, UBE2Z, HEY2, GRPR, SLC25A22, CLNS1A, N4BP1, RBM17, RHOB, SAAL1, MREG, ALOXE3, NAT10, SLC61A1, FAM171A2, CEP20, MPI, MT1DP, GPAT4, B3GLCT,
SMARCD1, NPPC, CNNM3, FBXO43, SDC2, NIBAN2, KIFC3, CBR4, STARD7, CASTOR3P, SCNN1G, PPP1R37, MIR636, TCN2, GRK2, PNPLA4, IPO8, UBR7, ZNF398, HS1BP3, IBA57, EARS2, IER2, EDAR, SLC9A5,
CAB39L, BRF2, TMEM222, NTRK3, NAA80, U2AF1L4, STEAP2, PPME1, IWS1, KAT2B, BORCS5, PKIG, PLPP6, EIF1B, PCNA, SCO2, ZNF282, RORA, SIKE1, ANGPTL2, NFS1, UBQLN2, SIRT7, TAF12, ZC3H13,
SF3A3, PARL, EXTL3, PABPC4, KMT2E-AS1, PDRG1, MTCH2, RPS15, BMP1, JDP2, CETN4P, NOMO1, NID1, SCRN2, FAM66C, WBP2, ZNF384, PPIL6, IFFO1, AHCY, CDKN2AIP, ACTR6, AGO1, RWDD3, ZBBX,
NPY1R, RASGEF1C, RSL24D1, ADAM19, ANP32B, BCL2L1, POLR3B, BNC2, RFC2, TSEN2, KCNJ6, MRGPRF, MSL1, ZNF341, POLR2J, HADHA, BCRP2, SRXN1, OAF, SCN3A, USP42, CYP51A1, CHMP5, STX11, TNFRSF21,
ANXA2P2, GALNT11, TMEM208, DDX6, POFUT3, MIR301A, CEMIP2, PPARG, TRAM1L1, MIR4521, RPL5, ENOSF1, DNMBP, LMBRD1, SAMHD1, LINC00254, SCN2A, TFAP4, C1QL4, CDCA8, MCM3AP-AS1, HERC3, ERP29, FBXL21P, GLIPR1L2,
THUMPD1, RNF152, FUCA1, TUFM, RAB12, STX16, TTC33, XKR5
